Organism: Xenopus tropicalis
Source: Gene Ontology annotations
Aspect: biological process
Evidence codes: IBA biological aspect of ancestor; IEA electronic annotation

Genes annotated directly (7):
- polr3h (polymerase (RNA) III (DNA directed) polypeptide H (22.9kD)): involved in, IBA
- crcp (CGRP receptor component): acts upstream of or within, IEA | involved in, IBA
- gtf3c5 (general transcription factor IIIC subunit 5): acts upstream of or within, IEA | involved in, IBA
- snapc5 (small nuclear RNA activating complex polypeptide 5): acts upstream of or within, IEA
- gtf3c4 (general transcription factor IIIC subunit 4): acts upstream of or within, IEA
- gtf3c2 (general transcription factor IIIC subunit 2): involved in, IBA
- gtf3c1 (general transcription factor IIIC subunit 1): acts upstream of or within, IEA | involved in, IBA

Further genes annotated to more specific terms (1):
- bdp1 (BDP1 general transcription factor IIIB subunit)

GO term: transcription initiation at RNA polymerase III promoter
A transcription initiation process that takes place at a RNA polymerase III gene promoter. Transfer RNAs (tRNA) genes, as well as some other non-coding RNAs, are transcribed by RNA polymerase III.
Identifier: GO:0006384
Synonyms: transcription initiation from Pol III promoter; transcription initiation from RNA polymerase III promoter
Parent terms: is a DNA-templated transcription initiation; part of transcription by RNA polymerase III
Child terms with annotated genes: RNA polymerase III preinitiation complex assembly (1)
